Organism: Sus scrofa
Source: Gene Ontology annotations
Aspect: biological process
Evidence codes: IBA biological aspect of ancestor; IEA electronic annotation

Genes annotated directly (5):
- GRM1 (glutamate metabotropic receptor 1): involved in, IBA
- GRM7 (glutamate metabotropic receptor 7): involved in, IBA
- GRM8 (glutamate metabotropic receptor 8): involved in, IBA
- HOMER2 (homer scaffold protein 2): involved in, IEA; IBA
- HOMER3 (homer scaffold protein 3): involved in, IEA; IBA

Genes annotated directly: involved in, IEA (4):
- GRIK3 (glutamate ionotropic receptor kainate type subunit 3)
- HOMER1 (homer scaffold protein 1)
- TRPM1 (transient receptor potential cation channel subfamily M member 1)
- FYN (FYN proto-oncogene, Src family tyrosine kinase)

Genes annotated directly: involved in, IBA; IEA (5):
GRM3, GRM4, GRM6, GRM2, GRM5

GO term: G protein-coupled glutamate receptor signaling pathway
A G protein-coupled receptor signaling pathway initiated by glutamate binding to its receptor on the surface of a target cell, and ending with the regulation of a downstream cellular process.
Identifier: GO:0007216
Synonyms: G-protein coupled glutamate receptor signaling pathway; metabotropic glutamate receptor signaling pathway; metabotropic glutamate receptor signalling pathway
Parent terms: is a G protein-coupled receptor signaling pathway; is a glutamate receptor signaling pathway
Child terms with annotated genes: adenylate cyclase-inhibiting G protein-coupled glutamate receptor signaling pathway (9); phospholipase C-activating G protein-coupled glutamate receptor signaling pathway (2)
